ZNF749 (zinc finger protein 749)
Homo sapiens, ChEA3 tissue library, liver

Content: genes co-expressed with the factor in samples of this tissue

Co-expressed genes (300):
RP11-347C12.12 IMMP1L UQCC4 RP5-864K19.6 GRIN2B XAGE3 RP11-411B6.6 PCSK5 MRPS18C ZNF341 SPAG11A ASS1P2 RP11-304C16.3 RP11-572P18.1 COMMD1 FMC1 PLCXD2 TMEM126A TRAPPC2B APOA2 C1orf50 UQCC5 MRPL33 RPA3 RP11-115M14.1
MRPL27 C1orf53 RPL17P45 FRG1HP DNMT3L CHCHD4 C16orf95 RP11-80H18.3 ZNRD2 SSBP1 RPP21 TMA16 LSM3 ATP5PF SARNP ST20-MTHFS MRPL58 EEF1AKMT1 NDUFA12 RPL39P40 LSM5 C11orf40 MRPL22 COX6A2 AC008155.1
NCBP2AS2 RP13-24G8.2 SLIRP SYCE3 ZCCHC10 CCL23 MRPL40 AC002398.9 NDUFB11 ATP23 SIGIRR CHCHD5 NDUFB1 TRAPPC6A KBTBD3 SRRM1P2 PFDN4 NDUFB8 CDC26 HDDC3 ANKRD39 AAMDC NDUFB2 PWP1 SNRNP25
MRPS33 TSEN15 TTC32 C19orf73 ATP5ME SMIM8 CCDC59 SNRPD1 OFD1P5Y IFT25 MIS18A THAP1 RPL3L OR6K4P STX8 COPS9 SMUG1P1 MICOS10 H4C3 PPP1R26P5 AQP7P5 MRPS9 TIMM29 RP11-321E2.2 ZNF256
NDUFAB1 SEM1 POLR2I SMIM1 FAM229B MRPS17 SS18L2 UXT IQCF2 COQ3 TIMM8A SEC61B COIL KCNK18 YAE1 CNBD2 TIMM8B NTHL1 DUX4L16 ZNHIT3 CMC4 NDUFC1 ZMAT5 PTCD2P1 GCSHP5
LSM6 DEMA1 MED11 FAM90A24 RP11-178C3.1 TMEM60 KIF22 DBI RP11-231P20.2 GTPBP8 RP9 MED19 KLHDC9 SPATA24 TSTD1 ANAPC15 LTC4S NXT1 SHD RPL26L1 TMEM14B SNX33P1 RPP30 ZNF17 HAUS1
SF3B5 ZNF530 NOS2P1 NDUFB6 ROCK1P1 GLRX2 POLR1F NUP37 ASF1A HNRNPRP2 CT476828.20 PHF5A SRFBP1 VMO1 TMEM14C RAMACL PSMB6 PPAT PIN4 GINS2 TMEM11 MRPL21 TGFBR3L CUBNP1 TMEM242
TIMM21 PTRH1 ZNF416 BRIX1 REXO1L2P NDUFB3 HIKESHI LA16C-60G3.5 POLR2F OR2G3 SELENOH DUX4L17 CCDC167 FDX2 ZNF830 DUX4L19 AQP11 CALM1P2 RP11-325E14.5 EXOSC8 PPP1R26P3 LAMTOR5 RPF1 PYM1 SF3B6
PSTK RP11-107P7.6 OR2T7 ATP5MC1 TMEM35B PET117 LLPH APOC4 CCDC12 FRG1 MRPL51 RNASEH2C USE1 ROMO1 KRTAP8-3P SKIC8 ISCA2 SLC25A17 STEEP1 UQCC6 JTBP1 CLDND2 FAM162A ELAC1 AASDH
GPN3 AC009237.4 IFTAP RPL7P34 CFAP65 NDUFA13 AK6 GLMN SNAPC5 ZNF511-PRAP1 GPR6 MALSU1 HAUS2 OR51P1P KRTAP12-1 RP11-366M4.11 CT476828.21 CT476828.5 CCDC51 TAF1B CENPS C1orf54 TMEM101 NUDT8 EXOSC1
KIF9 DUX4L25 MRPL20 MRPL54 YEATS4 POP5 RP11-321E2.7 KTI12 MRPL11 C12orf43 GAPDHP56 RNF114 C15orf61 RPP38 MTCO3P35 EMC9 POFUT3 SDHAF4 MRPS14 RP11-526K21.2 SPZ1 NARS2 RP11-500M8.7 NIFK USP17L11
PRIM1 AC104389.31 ZC3HC1 UTP23 USP17L2 CUEDC2 COX17 OR4A11P DPH6 PET100 TGS1 C22orf39 SPAG16 MRPS23 RP1-263J7.2 PSMB3 XPA AC100821.1 DRG1 RNF181 DPY30 CISD1 TEKTL1 ZSCAN5A TIPIN
